Relations of Homo sapiens TUBGCP4 in curated interaction databases, through Pathway Commons

TUBGCP4 interacts with ACTG1 (BioGRID) [PMID 35271311]; ADAMTSL4 (IntAct/BioGRID) [PMID 19060904]; ADGRG2 (BioGRID) [PMID 33961781]; ALDH1L2 (IntAct/BioGRID) [PMID 24981860]; AMPD2 (IntAct/BioGRID) [PMID 27173435]; AP2B1 (BioGRID) [PMID 16189514]; APLNR (IntAct/BioGRID) [PMID 28514442, 33961781]; ASPM (IntAct) [PMID 28436967]; ATP5MF (IntAct/BioGRID) [PMID 24981860]; ATP5MG (IntAct/BioGRID) [PMID 24981860]; ATP5PB (IntAct/BioGRID) [PMID 24981860]; AVPR2 (BioGRID) [PMID 33961781]; BTRC (IntAct/BioGRID) [PMID 28514442, 33961781]; C9orf78 (BioGRID) [PMID 35241646]; CBY2 (BioGRID) [PMID 16189514]; CCDC85B (BioGRID) [PMID 16189514]; CCP110 (IntAct) [PMID 35709258]; CCT5 (IntAct) [PMID 32814053]; CD2BP2 (BioGRID) [PMID 28561026]; CD68 (BioGRID) [PMID 26186194, 33961781]; CDC5L (IntAct/BioGRID) [PMID 20467437]; CEP72 (IntAct) [PMID 27107012]; CHD8 (IntAct/BioGRID) [PMID 26496610]; CHIC2 (IntAct/BioGRID) [PMID 19060904]; CHRM4 (BioGRID) [PMID 33961781].
TUBGCP4 interacts with CMKLR1 (BioGRID) [PMID 33961781]; CMTM8 (BioGRID) [PMID 33961781]; COPE (BioGRID) [PMID 27684187]; CPLANE1 (IntAct/BioGRID) [PMID 26496610]; CUL3 (BioGRID) [PMID 35563538]; DGCR6 (BioGRID) [PMID 24722188]; EFHC2 (IntAct/BioGRID) [PMID 19060904]; EFL1 (IntAct/BioGRID) [PMID 26496610]; EMD (BioGRID) [PMID 23443559]; FBF1 (IntAct/BioGRID) [PMID 16189514, 19060904]; FBXW11 (IntAct/BioGRID) [PMID 25332235, 28514442, 33961781]; FDXACB1 (IntAct/BioGRID) [PMID 32296183]; FGFR3 (IntAct) [PMID 32814053]; FPR1 (BioGRID) [PMID 33961781]; FPR2 (IntAct/BioGRID) [PMID 28514442, 33961781]; GFAP (IntAct/BioGRID) [PMID 16189514, 31515488]; GLYCTK (IntAct/BioGRID) [PMID 25416956]; GOLGA2 (BioGRID) [PMID 16189514]; GPR17 (BioGRID) [PMID 33961781]; GPR182 (BioGRID) [PMID 33961781]; GPR45 (BioGRID) [PMID 33961781]; HCST (BioGRID) [PMID 33961781]; HIGD1A (IntAct/BioGRID) [PMID 24981860]; HNRNPU (BioGRID) [PMID 23443559]; HRAS (IntAct) [PMID 32814053].
TUBGCP4 interacts with HSD17B11 (IntAct/BioGRID) [PMID 24981860]; HSPA1A (BioGRID) [PMID 23443559]; HSPA1B (BioGRID) [PMID 23443559]; HSPA5 (BioGRID) [PMID 23443559]; HSPA7 (BioGRID) [PMID 23443559]; HSPA8 (BioGRID) [PMID 23443559]; HSPA9 (BioGRID) [PMID 23443559]; HTT (IntAct) [PMID 32814053]; IGF2BP1 (BioGRID) [PMID 23443559]; IMMP2L (IntAct/BioGRID) [PMID 31617661]; KCTD17 (BioGRID) [PMID 16189514]; KIF14 (BioGRID) [PMID 31586073]; KIF1B (IntAct) [PMID 32814053]; KRT15 (BioGRID) [PMID 16189514]; KRT18 (BioGRID) [PMID 16189514]; KRT4 (IntAct/BioGRID) [PMID 32296183]; KRT6B (IntAct/BioGRID) [PMID 32296183]; LGALS3BP (IntAct/BioGRID) [PMID 28514442, 33961781]; LZTR1 (IntAct/BioGRID) [PMID 19060904, 29892012]; MAD1L1 (BioGRID) [PMID 16189514]; MAPK1 (IntAct/BioGRID) [PMID 31980649]; MAS1 (BioGRID) [PMID 33961781]; MGME1 (IntAct/BioGRID) [PMID 24981860]; MOGS (IntAct/BioGRID) [PMID 24981860]; MRPL28 (IntAct/BioGRID) [PMID 24981860].
TUBGCP4 interacts with MRPL38 (IntAct/BioGRID) [PMID 24981860]; MRPL41 (IntAct/BioGRID) [PMID 24981860]; MRPS14 (BioGRID) [PMID 23443559]; MRPS18B (BioGRID) [PMID 23443559]; MRPS23 (BioGRID) [PMID 23443559]; MRPS24 (BioGRID) [PMID 23443559]; MRPS7 (BioGRID) [PMID 23443559]; MYC (IntAct) [PMID 17353931]; MZT1 (IntAct/BioGRID) [PMID 26496610, 28514442, 33961781]; MZT2A (IntAct/BioGRID) [PMID 26496610]; MZT2B (IntAct/BioGRID) [PMID 23443559, 26186194, 26496610, 28514442, 33961781]; NEDD1 (IntAct/BioGRID) [PMID 23443559, 26496610, 33961781]; NEFL (IntAct) [PMID 32814053]; NINL (BioGRID) [PMID 12852856]; NME7 (IntAct/BioGRID) [PMID 26496610, 27173435]; NUDT3 (IntAct/BioGRID) [PMID 21900206]; OPALIN (BioGRID) [PMID 33961781]; OPRL1 (BioGRID) [PMID 33961781]; OPRM1 (IntAct/BioGRID) [PMID 28514442, 33961781]; P2RY10 (BioGRID) [PMID 33961781]; P2RY6 (IntAct/BioGRID) [PMID 30833792]; PAK5 (IntAct/BioGRID) [PMID 16189514, 31515488]; PDCD1 (IntAct/BioGRID) [PMID 28514442, 33961781]; PHKA1 (IntAct/BioGRID) [PMID 32296183]; PHLDA3 (IntAct) [PMID 17353931].
TUBGCP4 interacts with PLEKHA4 (BioGRID) [PMID 31091453]; POLR3K (IntAct/BioGRID) [PMID 24981860]; POU5F1 (BioGRID) [PMID 26687479]; PRICKLE3 (IntAct/BioGRID) [PMID 28514442, 33961781]; PRKN (BioGRID) [PMID 35256949]; PRPH (IntAct) [PMID 32814053]; PYCR1 (IntAct/BioGRID) [PMID 24981860]; PZP (IntAct/BioGRID) [PMID 26496610]; RAB5IF (IntAct) [PMID 17353931]; RBM14 (BioGRID) [PMID 35271311]; RNF11 (IntAct) [PMID 32814053]; RNF146 (IntAct/BioGRID) [PMID 25416956]; RPL13 (BioGRID) [PMID 23443559]; RPL14 (BioGRID) [PMID 23443559]; RPL18A (BioGRID) [PMID 23443559]; RPL21 (BioGRID) [PMID 23443559]; RPL27 (BioGRID) [PMID 23443559]; RPL3 (BioGRID) [PMID 23443559]; RPL38 (BioGRID) [PMID 23443559]; RPL7 (BioGRID) [PMID 23443559]; RPLP2 (BioGRID) [PMID 23443559]; RPRD1B (BioGRID) [PMID 16189514]; RPS16 (BioGRID) [PMID 23443559]; RPS19 (BioGRID) [PMID 23443559]; RPS26P50 (BioGRID) [PMID 23443559].
TUBGCP4 interacts with RPS27 (BioGRID) [PMID 23443559]; RPS3 (BioGRID) [PMID 23443559]; RPS3A (BioGRID) [PMID 23443559]; RPS8 (BioGRID) [PMID 23443559]; RUSF1 (BioGRID) [PMID 33961781]; SCAF11 (IntAct/BioGRID) [PMID 26496610]; SDSL (IntAct/BioGRID) [PMID 16189514, 19060904]; SH3KBP1 (BioGRID) [PMID 19531213]; SIGMAR1 (IntAct/BioGRID) [PMID 24981860]; SLC18A2 (BioGRID) [PMID 33961781]; SLC22A6 (BioGRID) [PMID 33961781]; SLC2A9 (BioGRID) [PMID 33961781]; SLC5A6 (BioGRID) [PMID 33961781]; SPTLC1 (IntAct/BioGRID) [PMID 24981860]; STN1 (BioGRID) [PMID 16189514]; SYNRG (IntAct/BioGRID) [PMID 26496610]; TMEM9 (BioGRID) [PMID 33961781]; TMEM9B (BioGRID) [PMID 33961781]; TOR1AIP2 (IntAct/BioGRID) [PMID 28514442, 33961781]; TRIM27 (IntAct/BioGRID) [PMID 19060904]; TRIM55 (IntAct/BioGRID) [PMID 31391242]; TRIM63 (IntAct/BioGRID) [PMID 31391242]; TRIM67 (BioGRID) [PMID 36215168]; TUBA1A (BioGRID) [PMID 23443559]; TUBA1C (BioGRID) [PMID 23443559].
TUBGCP4 interacts with TUBB (BioGRID) [PMID 23443559]; TUBB2A (BioGRID) [PMID 23443559]; TUBB4B (BioGRID) [PMID 23443559]; TUBG1 (IntAct/DIP/BioGRID) [PMID 21135143, 21725292, 22939629, 23443559, 26496610, 27015882 and 3 more]; TUBG2 (IntAct/BioGRID) [PMID 27015882, 28514442, 33961781]; TUBGCP2 (IntAct/BioGRID) [PMID 23443559, 26496610]; TUBGCP3 (IntAct/BioGRID) [PMID 23443559, 26496610]; TUBGCP5 (IntAct/BioGRID) [PMID 26496610, 28514442, 33961781]; TUBGCP6 (IntAct/BioGRID) [PMID 26496610]; TXNDC12 (IntAct/BioGRID) [PMID 28514442, 33961781]; UBA1 (BioGRID) [PMID 35271311]; UBB (BioGRID) [PMID 23443559]; UBQLN1 (IntAct) [PMID 32814053]; UQCC2 (BioGRID) [PMID 23443559]; USHBP1 (BioGRID) [PMID 16189514]; VIM (BioGRID) [PMID 16189514]; VSIG1 (IntAct/BioGRID) [PMID 28514442, 33961781]; WFS1 (IntAct) [PMID 32814053]; WWC1 (IntAct/BioGRID) [PMID 26496610]; WWP1 (BioGRID) [PMID 35264565]; YBEY (IntAct/BioGRID) [PMID 24981860]; ZNF785 (BioGRID) [PMID 33961781].
TUBGCP4 is in a complex with TUBG1 (CORUM) [PMID 11694571]; TUBGCP2 (CORUM) [PMID 11694571]; TUBGCP3 (CORUM) [PMID 11694571]; TUBGCP5 (CORUM) [PMID 11694571]; TUBGCP6 (CORUM) [PMID 11694571].